# twin-to-twin transfusion syndrome

Organism: Xenopus tropicalis
Source: Alliance of Genome Resources disease annotations
Evidence codes: IEA electronic annotation

A neonatal anemia that is characterized by an increased number of arteriovenous anastomoses deep in the placenta. These capillary connections occur in the cotyledon portion of the placenta. Unidirectional flow can occur in these arteriovenous anastomoses and result in shunting of blood towards one twin and away from the other when the arteriovenous anastomoses are unbalanced.

Associated genes (1):
- alb (albumin): marker via orthology, IEA based on ALB (Hsa)

Identifier: DOID:13576
Synonyms: fetal blood loss from fetal hemorrhage into co-twin; fetal hemorrhage into co-twin; fetal transfusion syndrome; fetofetal transfusion; Fetofetal Transfusions; Fetofetal Transfusion Syndrome
Parent terms: is a neonatal anemia
